Relations of Homo sapiens FTSJ3 in curated interaction databases, through Pathway Commons

FTSJ3 interacts with ABT1 (BioGRID) [PMID 26344197, 33961781]; ADAR (BioGRID) [PMID 32433965]; ADARB1 (BioGRID) [PMID 32433965, 33961781]; AGGF1 (BioGRID) [PMID 33961781]; AKAP9 (BioGRID) [PMID 33961781]; ANK2 (IntAct/BioGRID) [PMID 26949739]; ANLN (BioGRID) [PMID 31586073]; ANOS1 (BioGRID) [PMID 33961781]; APC (BioGRID) [PMID 33961781]; APEX1 (BioGRID) [PMID 34079125]; APOBEC3C (BioGRID) [PMID 33961781]; ARHGEF2 (BioGRID) [PMID 33961781]; ATAD3B (BioGRID) [PMID 26344197]; ATG16L1 (BioGRID) [PMID 30196744]; AURKAIP1 (IntAct/BioGRID) [PMID 29568061]; AURKB (IntAct/BioGRID) [PMID 29568061, 31586073]; BAP1 (BioGRID) [PMID 35446349]; BCAP31 (IntAct/BioGRID) [PMID 30021884]; BET1 (IntAct/BioGRID) [PMID 29568061]; BIRC3 (BioGRID) [PMID 30948266]; BMI1 (IntAct/BioGRID) [PMID 34316702]; BRD3 (BioGRID) [PMID 30554943]; BRD4 (BioGRID) [PMID 30554943, 31239290]; BRD7 (BioGRID) [PMID 30940648]; BRIX1 (BioGRID) [PMID 26344197].
FTSJ3 interacts with BTRC (BioGRID) [PMID 36199071]; BYSL (BioGRID) [PMID 24778252, 35271311]; CAND1 (IntAct/BioGRID) [PMID 21145461]; CANX (IntAct/BioGRID) [PMID 29568061]; CBX6 (BioGRID) [PMID 33961781]; CBX8 (IntAct/BioGRID) [PMID 26496610]; CCDC137 (BioGRID) [PMID 33961781]; CCDC140 (BioGRID) [PMID 33961781]; CCDC59 (BioGRID) [PMID 33961781]; CCNF (BioGRID) [PMID 36114006]; CDC14B (IntAct/BioGRID) [PMID 27880917]; CDC5L (BioGRID) [PMID 26344197]; CDK7 (IntAct/BioGRID) [PMID 29568061]; CDK8 (IntAct/BioGRID) [PMID 29568061]; CDK9 (BioGRID) [PMID 26209609]; CENPA (BioGRID) [PMID 34079125]; CFTR (IntAct) [PMID 36012204]; CGAS (BioGRID) [PMID 30471916]; CHCHD1 (BioGRID) [PMID 32877691]; CHD3 (BioGRID) [PMID 28977666]; CHD4 (BioGRID) [PMID 28977666]; CHMP4C (BioGRID) [PMID 31586073]; CIT (BioGRID) [PMID 31586073]; CNBP (IntAct/BioGRID) [PMID 28514442, 33961781]; COPS5 (IntAct/BioGRID) [PMID 21145461].
FTSJ3 interacts with CPNE4 (IntAct/BioGRID) [PMID 28514442, 33961781]; CSNK2A1 (IntAct/BioGRID) [PMID 22113938]; CSNK2B (BioGRID) [PMID 35271311]; CUL1 (IntAct/BioGRID) [PMID 21145461]; CUL3 (IntAct/BioGRID) [PMID 21145461, 26949739]; DCAF1 (BioGRID) [PMID 24778252]; DCAF13 (BioGRID) [PMID 29499938]; DCPS (BioGRID) [PMID 29478914]; DDB1 (BioGRID) [PMID 24778252]; DDRGK1 (BioGRID) [PMID 32807901]; DDX21 (BioGRID) [PMID 22939629, 33961781]; DDX23 (BioGRID) [PMID 34079125]; DDX24 (BioGRID) [PMID 26344197]; DDX27 (BioGRID) [PMID 26344197]; DDX56 (BioGRID) [PMID 17353931]; DEK (BioGRID) [PMID 22939629]; DGCR8 (IntAct/BioGRID) [PMID 28514442, 33961781]; DHX40 (BioGRID) [PMID 34079125]; DHX8 (BioGRID) [PMID 26186194]; DKC1 (BioGRID) [PMID 26344197]; DNAJB6 (BioGRID) [PMID 33957083]; DNAJC13 (BioGRID) [PMID 33961781]; DNAJC8 (BioGRID) [PMID 33957083]; DNAJC9 (BioGRID) [PMID 33957083]; DOT1L (BioGRID) [PMID 35850772].
FTSJ3 interacts with DRG1 (BioGRID) [PMID 35271311]; DUSP5 (BioGRID) [PMID 27432908]; DYNLT1 (BioGRID) [PMID 28718761]; E2F4 (BioGRID) [PMID 35253629]; EBNA1BP2 (BioGRID) [PMID 22939629, 26344197]; EED (BioGRID) [PMID 24457600]; EFTUD2 (BioGRID) [PMID 28515276]; EGFR (IntAct/BioGRID) [PMID 35384245]; EIF2AK2 (IntAct/BioGRID) [PMID 21903422, 32707033]; EIF2B4 (BioGRID) [PMID 26344197]; EIF4ENIF1 (BioGRID) [PMID 34133714]; EIF5B (BioGRID) [PMID 26344197]; EPHA1 (IntAct/BioGRID) [PMID 35384245]; ESR1 (IntAct/BioGRID) [PMID 21182205, 33731348]; ESR2 (IntAct) [PMID 21182203]; EZH2 (BioGRID) [PMID 36517590]; EZR (IntAct/BioGRID) [PMID 29568061]; FANCG (IntAct/BioGRID) [PMID 10688190, 19447967]; FBL (IntAct/BioGRID) [PMID 22939629, 26344197, 29568061, 34079125]; FGFBP1 (BioGRID) [PMID 33961781]; FMR1 (IntAct) [PMID 32525608]; FOCAD (BioGRID) [PMID 33961781]; FYCO1 (BioGRID) [PMID 33961781]; G3BP1 (BioGRID) [PMID 26777405]; GABARAP (IntAct) [PMID 20562859].
FTSJ3 interacts with GABARAPL1 (IntAct) [PMID 20562859]; GABARAPL2 (IntAct) [PMID 20562859]; GNL3 (BioGRID) [PMID 22939629]; GNL3L (BioGRID) [PMID 26344197]; GPATCH4 (IntAct/BioGRID) [PMID 28514442, 33961781]; GRB10 (IntAct/BioGRID) [PMID 31980649]; GRK5 (BioGRID) [PMID 22952844]; GRSF1 (BioGRID) [PMID 32877691]; H1-1 (BioGRID) [PMID 26186194, 33961781]; H1-2 (IntAct/BioGRID) [PMID 30021884, 33961781]; H1-3 (BioGRID) [PMID 33961781]; H1-4 (IntAct/BioGRID) [PMID 28514442, 30021884, 33961781]; H1-5 (BioGRID) [PMID 33961781]; H1-7 (BioGRID) [PMID 33961781]; H1-8 (BioGRID) [PMID 33961781]; H2AB2 (BioGRID) [PMID 33961781]; H2AB3 (BioGRID) [PMID 33961781]; H2AC11 (BioGRID) [PMID 33961781]; H2AC13 (BioGRID) [PMID 33961781]; H2AC15 (BioGRID) [PMID 33961781]; H2AC16 (BioGRID) [PMID 33961781]; H2AC17 (BioGRID) [PMID 33961781]; H2AC4 (BioGRID) [PMID 27248496]; H2AC8 (BioGRID) [PMID 27248496]; H3-7 (BioGRID) [PMID 30021884].
FTSJ3 interacts with H3C1 (IntAct/BioGRID) [PMID 29568061]; H3C10 (IntAct/BioGRID) [PMID 29568061]; H3C11 (IntAct/BioGRID) [PMID 29568061]; H3C12 (IntAct/BioGRID) [PMID 29568061]; H3C13 (IntAct) [PMID 30021884]; H3C14 (IntAct) [PMID 30021884]; H3C15 (IntAct) [PMID 30021884]; H3C2 (IntAct/BioGRID) [PMID 29568061]; H3C3 (IntAct/BioGRID) [PMID 29568061]; H3C4 (IntAct/BioGRID) [PMID 29568061]; H3C6 (IntAct/BioGRID) [PMID 29568061]; H3C7 (IntAct/BioGRID) [PMID 29568061]; H3C8 (IntAct/BioGRID) [PMID 29568061]; H4C1 (BioGRID) [PMID 30804502]; H4C11 (BioGRID) [PMID 30804502]; H4C12 (BioGRID) [PMID 30804502]; H4C13 (BioGRID) [PMID 30804502]; H4C14 (BioGRID) [PMID 30804502]; H4C15 (BioGRID) [PMID 30804502]; H4C16 (BioGRID) [PMID 30804502]; H4C2 (BioGRID) [PMID 30804502]; H4C3 (BioGRID) [PMID 30804502]; H4C4 (BioGRID) [PMID 30804502]; H4C5 (BioGRID) [PMID 30804502]; H4C6 (BioGRID) [PMID 30804502].
FTSJ3 interacts with H4C8 (BioGRID) [PMID 30804502]; H4C9 (BioGRID) [PMID 30804502]; HBP1 (BioGRID) [PMID 29911972]; HDAC1 (IntAct/BioGRID) [PMID 26949739]; HDAC6 (BioGRID) [PMID 33961781]; HDLBP (BioGRID) [PMID 36244648]; HEXIM1 (BioGRID) [PMID 33961781]; HMGN4 (BioGRID) [PMID 33961781]; HNRNPU (IntAct/BioGRID) [PMID 22939629, 26496610]; HP1BP3 (BioGRID) [PMID 22939629]; HSPA12B (BioGRID) [PMID 33957083]; IFI16 (IntAct/BioGRID) [PMID 25665578, 25693804, 31665637]; IL17B (BioGRID) [PMID 33961781]; ILF2 (BioGRID) [PMID 26186194, 33961781]; ILF3 (BioGRID) [PMID 29395067, 33961781, 35271311]; INO80B (BioGRID) [PMID 28561026]; ISG15 (BioGRID) [PMID 33024031]; JUN (IntAct) [PMID 25609649]; KIF14 (BioGRID) [PMID 31586073]; KIF20A (BioGRID) [PMID 31586073]; KIF23 (BioGRID) [PMID 31586073]; KLF15 (IntAct/BioGRID) [PMID 35140242]; KLF16 (IntAct/BioGRID) [PMID 35140242]; KLF6 (IntAct/BioGRID) [PMID 35140242]; KLF9 (IntAct/BioGRID) [PMID 35140242].
FTSJ3 interacts with KNOP1 (IntAct/BioGRID) [PMID 28514442, 33961781]; KRR1 (BioGRID) [PMID 33961781]; LARP7 (BioGRID) [PMID 26725010, 29845934]; LATS1 (BioGRID) [PMID 35941108]; LGR4 (BioGRID) [PMID 24639526]; LHX2 (IntAct/BioGRID) [PMID 35140242]; LIN28A (IntAct/BioGRID) [PMID 33961781, 34816099]; LIN28B (BioGRID) [PMID 33961781]; LLPH (BioGRID) [PMID 33961781]; LRRK2 (IntAct) [PMID 31046837]; LTV1 (BioGRID) [PMID 24778252]; LYAR (BioGRID) [PMID 33961781]; MAGEB2 (BioGRID) [PMID 33961781]; MAGEB4 (IntAct/BioGRID/HPRD) [PMID 16189514]; MAK16 (IntAct/BioGRID) [PMID 26344197, 28514442, 33961781]; MAP1A (BioGRID) [PMID 33961781]; MECOM (BioGRID) [PMID 30462309]; MEN1 (BioGRID) [PMID 35850772]; MEPCE (BioGRID) [PMID 29845934]; MERTK (IntAct/BioGRID) [PMID 35384245]; MKI67 (IntAct/BioGRID) [PMID 26949251]; MNDA (IntAct/BioGRID) [PMID 25665578]; MPHOSPH10 (BioGRID) [PMID 26344197]; MRPL2 (BioGRID) [PMID 33961781]; MRPS17 (BioGRID) [PMID 33961781].
FTSJ3 interacts with MRTO4 (BioGRID) [PMID 22939629, 26344197]; MST1R (IntAct/BioGRID) [PMID 35384245]; MTDH (IntAct/BioGRID) [PMID 34591612]; MTMR4 (BioGRID) [PMID 33961781]; MYBBP1A (BioGRID) [PMID 22939629, 33961781]; MYC (BioGRID) [PMID 29467282, 30415952, 35013218, 36424410]; MYCN (BioGRID) [PMID 35013218]; MYLK2 (IntAct/BioGRID) [PMID 31980649]; MYO6 (IntAct/BioGRID) [PMID 29467281]; NAA40 (BioGRID) [PMID 33916271]; NAP1L4 (BioGRID) [PMID 24778252]; NARS1 (BioGRID) [PMID 33961781]; NCL (BioGRID) [PMID 27049334]; NCSTN (BioGRID) [PMID 22939629]; NDN (IntAct/BioGRID) [PMID 32529326]; NEIL1 (BioGRID) [PMID 33961781]; NES (BioGRID) [PMID 33961781]; NFIA (BioGRID) [PMID 22939629]; NFX1 (BioGRID) [PMID 31059266]; NHLH1 (IntAct/BioGRID) [PMID 35140242]; NIFK (BioGRID) [PMID 22939629, 26186194, 26344197, 34079125]; NOB1 (BioGRID) [PMID 24778252]; NOC2L (BioGRID) [PMID 26344197]; NOL12 (IntAct/BioGRID) [PMID 26186194, 28514442, 33961781]; NOP2 (BioGRID) [PMID 22939629, 26344197, 33961781].
FTSJ3 interacts with NOP53 (IntAct/BioGRID) [PMID 28514442, 33961781]; NOP56 (BioGRID) [PMID 22939629, 26344197, 34079125]; NOP58 (BioGRID) [PMID 22939629, 26344197]; NPM1 (IntAct/BioGRID) [PMID 26186194, 28514442, 33961781, 35271311]; NPM3 (BioGRID) [PMID 33961781]; NR2C2 (BioGRID) [PMID 30463901]; NSA2 (BioGRID) [PMID 26344197]; NSD2 (BioGRID) [PMID 31248990]; NSUN4 (BioGRID) [PMID 33961781]; NTRK1 (BioGRID) [PMID 25921289]; NUP43 (BioGRID) [PMID 37689310]; OAS3 (IntAct/BioGRID) [PMID 21903422]; OASL (BioGRID) [PMID 33961781]; OBSL1 (BioGRID) [PMID 24711643, 31343991]; OGT (BioGRID) [PMID 32994395]; PACSIN2 (BioGRID) [PMID 33961781]; PAF1 (BioGRID) [PMID 35831314]; PAIP1 (BioGRID) [PMID 26186194]; PAK4 (IntAct) [PMID 29100370]; PALS2 (IntAct/BioGRID) [PMID 30021884]; PARP1 (BioGRID) [PMID 34079125]; PDCD11 (BioGRID) [PMID 33961781]; PDGFB (BioGRID) [PMID 33961781]; PES1 (BioGRID) [PMID 26344197]; PEX5 (BioGRID) [PMID 33961781].
FTSJ3 interacts with PLEKHA4 (BioGRID) [PMID 31091453]; PLEKHO1 (IntAct/BioGRID) [PMID 28514442, 33961781]; PNMA8A (BioGRID) [PMID 33961781]; POLR1E (BioGRID) [PMID 34079125]; POLR1G (BioGRID) [PMID 34079125]; PPAN (BioGRID) [PMID 33961781]; PPID (BioGRID) [PMID 33961781]; PPP1CC (BioGRID) [PMID 30344098]; PRC1 (BioGRID) [PMID 31586073]; PRDM5 (IntAct/BioGRID) [PMID 28514442, 33961781]; PRKN (BioGRID) [PMID 35256949, 35509820]; PRKRA (BioGRID) [PMID 33961781]; PRR11 (IntAct/BioGRID) [PMID 26186194, 28514442, 33961781]; PSIP1 (BioGRID) [PMID 22939629]; PSMC2 (BioGRID) [PMID 26344197]; PSMC4 (BioGRID) [PMID 26344197]; PSPC1 (BioGRID) [PMID 35271311]; PTBP3 (BioGRID) [PMID 33961781]; PTPN2 (BioGRID) [PMID 27432908]; PTPRB (BioGRID) [PMID 33961781]; PUM3 (IntAct/BioGRID) [PMID 26344197, 28514442, 33961781]; PURG (BioGRID) [PMID 33961781]; PWP1 (BioGRID) [PMID 26344197]; RAB11A (IntAct/BioGRID) [PMID 29568061]; RAB9A (IntAct/BioGRID) [PMID 29568061].
FTSJ3 interacts with RACK1 (BioGRID) [PMID 35271311]; RAF1 (BioGRID) [PMID 36244648]; RARA (BioGRID) [PMID 26186194, 28514442, 33961781, 35271311]; RBM14 (BioGRID) [PMID 22939629]; RBM19 (BioGRID) [PMID 22939629]; RBM34 (IntAct/BioGRID) [PMID 26344197, 28514442, 33961781]; RBM4B (BioGRID) [PMID 26186194, 33961781]; RBM6 (BioGRID) [PMID 33961781]; RBM8A (BioGRID) [PMID 35271311]; RBX1 (BioGRID) [PMID 30349055]; RCHY1 (BioGRID) [PMID 34091597]; REXO4 (BioGRID) [PMID 33961781]; RIOK1 (BioGRID) [PMID 21081503]; RNF113A (BioGRID) [PMID 35819319]; RNF151 (BioGRID) [PMID 33961781]; RNF2 (BioGRID) [PMID 24457600]; RPF2 (BioGRID) [PMID 26344197]; RPL10 (IntAct/BioGRID) [PMID 26496610, 33961781]; RPL10A (BioGRID) [PMID 33961781]; RPL11 (BioGRID) [PMID 33961781, 35271311]; RPL13 (BioGRID) [PMID 33961781]; RPL13A (BioGRID) [PMID 33961781]; RPL14 (IntAct/BioGRID) [PMID 26186194, 26344197, 28514442, 33961781]; RPL15 (BioGRID) [PMID 33961781]; RPL17 (BioGRID) [PMID 33961781].
FTSJ3 interacts with RPL18 (IntAct/BioGRID) [PMID 28514442, 33961781]; RPL18A (IntAct/BioGRID) [PMID 22939629, 28514442, 33961781]; RPL19 (BioGRID) [PMID 33961781]; RPL22 (BioGRID) [PMID 33961781]; RPL23A (BioGRID) [PMID 33961781]; RPL23AP32 (BioGRID) [PMID 33961781]; RPL26L1 (BioGRID) [PMID 33961781]; RPL27A (BioGRID) [PMID 33961781]; RPL28 (IntAct/BioGRID) [PMID 28514442, 33961781]; RPL3 (BioGRID) [PMID 33961781]; RPL30 (IntAct/BioGRID) [PMID 28514442, 33961781]; RPL31 (BioGRID) [PMID 26344197, 34079125]; RPL35 (BioGRID) [PMID 33961781]; RPL36 (IntAct/BioGRID) [PMID 30021884, 33961781]; RPL37A (IntAct/BioGRID) [PMID 28514442, 33961781]; RPL39 (BioGRID) [PMID 26344197]; RPL4 (BioGRID) [PMID 26344197, 33961781]; RPL5 (BioGRID) [PMID 22939629, 35271311]; RPL6 (BioGRID) [PMID 22939629, 26186194]; RPL7A (BioGRID) [PMID 33961781]; RPL8 (IntAct/BioGRID) [PMID 26186194, 28514442, 33961781]; RPL9 (BioGRID) [PMID 26344197]; RPL9P7 (BioGRID) [PMID 26344197]; RPL9P8 (BioGRID) [PMID 26344197]; RPLP0 (BioGRID) [PMID 33961781].
FTSJ3 interacts with RPS16 (BioGRID) [PMID 35271311]; RPS19 (BioGRID) [PMID 33961781]; RPS24 (BioGRID) [PMID 34079125]; RPS3A (BioGRID) [PMID 33961781]; RPS6 (IntAct/BioGRID) [PMID 29568061, 33961781, 34079125]; RPS8 (BioGRID) [PMID 33961781]; RPS9 (BioGRID) [PMID 33961781]; RPSA (BioGRID) [PMID 33961781]; RRP1B (IntAct) [PMID 20926688]; RRP8 (IntAct/BioGRID) [PMID 28514442, 33961781]; RRS1 (IntAct/BioGRID) [PMID 22939629, 26344197, 28514442, 33961781]; RSL1D1 (BioGRID) [PMID 33961781]; RYBP (IntAct/BioGRID) [PMID 34316702]; SART1 (BioGRID) [PMID 33961781]; SART3 (IntAct/BioGRID) [PMID 28514442, 33961781]; SAT1 (IntAct/BioGRID/HPRD) [PMID 16189514]; SERBP1 (BioGRID) [PMID 28695742]; SET (BioGRID) [PMID 24778252]; SETD2 (BioGRID) [PMID 33961781]; SF3B6 (BioGRID) [PMID 22939629]; SIRT6 (BioGRID) [PMID 34244565]; SIRT7 (BioGRID) [PMID 22586326]; SLFN11 (BioGRID) [PMID 33536335]; SMC5 (IntAct) [PMID 36373674]; SMURF1 (BioGRID) [PMID 34662580].
FTSJ3 interacts with SNIP1 (BioGRID) [PMID 30404004]; SNRNP40 (BioGRID) [PMID 37689310]; SNRNP70 (BioGRID) [PMID 29802200]; SNW1 (BioGRID) [PMID 34133714]; SOX2 (IntAct/BioGRID) [PMID 35140242]; SPTB (BioGRID) [PMID 33961781]; SRP14 (BioGRID) [PMID 33961781]; SRP68 (BioGRID) [PMID 26344197, 35271311]; SRP72 (BioGRID) [PMID 26344197]; SRP9 (BioGRID) [PMID 35271311]; SRPK1 (IntAct/BioGRID) [PMID 32707033]; SRPK2 (IntAct/BioGRID) [PMID 32707033, 33961781]; SRPK3 (IntAct/BioGRID) [PMID 23602568, 32707033, 33961781]; SRSF1 (IntAct/BioGRID) [PMID 19116412, 33961781]; SRSF3 (BioGRID) [PMID 33961781]; SRSF5 (BioGRID) [PMID 33961781]; SRSF6 (BioGRID) [PMID 33961781]; SSX2 (IntAct/BioGRID) [PMID 32296183]; SSX2B (IntAct/BioGRID) [PMID 32296183]; STAU1 (IntAct/BioGRID) [PMID 28514442, 30948266, 33961781]; SUPT5H (BioGRID) [PMID 33961781]; SUPT6H (BioGRID) [PMID 33961781]; SURF2 (BioGRID) [PMID 26186194]; SURF6 (BioGRID) [PMID 33961781]; SYK (IntAct/BioGRID) [PMID 32707033].
FTSJ3 interacts with TAF1 (BioGRID) [PMID 31753913]; TBL3 (BioGRID) [PMID 26344197]; TGFB1 (BioGRID) [PMID 27684187]; TGOLN2 (IntAct/BioGRID) [PMID 29568061]; TGS1 (BioGRID) [PMID 33961781]; TIPARP (BioGRID) [PMID 35439318]; TOMM70 (IntAct) [PMID 36217030]; TP53 (BioGRID) [PMID 32807901]; TPP2 (BioGRID) [PMID 33961781]; TRIM25 (BioGRID) [PMID 29117863]; TRIM31 (BioGRID) [PMID 34650049]; TRIM67 (BioGRID) [PMID 36215168]; TSR1 (BioGRID) [PMID 24778252, 35271311]; TUBG1 (IntAct/BioGRID) [PMID 29568061]; U2AF1 (BioGRID) [PMID 26344197]; U2AF2 (BioGRID) [PMID 33961781]; UBE2A (BioGRID) [PMID 28031328]; UBE2O (BioGRID) [PMID 24778252]; UFL1 (BioGRID) [PMID 32807901]; USP53 (BioGRID) [PMID 35654790]; UTP14A (BioGRID) [PMID 22939629, 26344197]; UTP23 (BioGRID) [PMID 33961781]; VIRMA (BioGRID) [PMID 29507755]; WDR12 (BioGRID) [PMID 26344197]; WDR46 (BioGRID) [PMID 28514442, 33961781].
FTSJ3 interacts with WDR55 (IntAct/BioGRID) [PMID 28514442, 33961781]; WWP2 (BioGRID) [PMID 31048545]; YBX1 (BioGRID) [PMID 33961781]; ZBTB47 (BioGRID) [PMID 33961781]; ZBTB48 (IntAct/BioGRID) [PMID 28514442, 33961781]; ZC3H10 (BioGRID) [PMID 33961781]; ZC3H18 (BioGRID) [PMID 29298432]; ZC3H3 (BioGRID) [PMID 26186194, 33961781]; ZC3HAV1 (BioGRID) [PMID 33961781]; ZDHHC5 (IntAct) [PMID 31402609]; ZNF330 (BioGRID) [PMID 34079125]; ZNF346 (BioGRID) [PMID 33961781]; ZNF467 (BioGRID) [PMID 33961781]; ZNF48 (BioGRID) [PMID 33961781]; ZNF512 (IntAct/BioGRID) [PMID 28514442]; ZNF524 (BioGRID) [PMID 33961781]; ZNF574 (BioGRID) [PMID 33961781]; ZNF622 (BioGRID) [PMID 24778252]; ZNF668 (BioGRID) [PMID 33961781]; ZNF71 (IntAct/BioGRID) [PMID 28514442, 33961781]; ZNF746 (BioGRID) [PMID 25315684]; ZRANB1 (BioGRID) [PMID 35944360].